Organism: Homo sapiens
Source: miEAA, NPInter mature

microRNAs (85):
- hsa-miR-101-3p
- hsa-miR-105-3p
- hsa-miR-1258
- hsa-miR-125b-2-3p
- hsa-miR-1272
- hsa-miR-1283
- hsa-miR-1284
- hsa-miR-130a-3p
- hsa-miR-130b-3p
- hsa-miR-139-3p
- hsa-miR-142-3p
- hsa-miR-148a-3p
- hsa-miR-148b-3p
- hsa-miR-150-3p
- hsa-miR-152-3p
- hsa-miR-15b-3p
- hsa-miR-16-1-3p
- hsa-miR-16-2-3p
- hsa-miR-181a-3p
- hsa-miR-181b-5p
- hsa-miR-181d-5p
- hsa-miR-192-3p
- hsa-miR-195-3p
- hsa-miR-202-3p
- hsa-miR-22-3p
- hsa-miR-224-3p
- hsa-miR-23a-3p
- hsa-miR-23b-3p
- hsa-miR-23c
- hsa-miR-24-2-5p
- hsa-miR-296-3p
- hsa-miR-29b-1-5p
- hsa-miR-300
- hsa-miR-3074-3p
- hsa-miR-3126-3p
- hsa-miR-3143
- hsa-miR-3148
- hsa-miR-3157-5p
- hsa-miR-3158-3p
- hsa-miR-3159
- hsa-miR-3163
- hsa-miR-3177-3p
- hsa-miR-338-3p
- hsa-miR-33a-3p
- hsa-miR-33b-3p
- hsa-miR-340-3p
- hsa-miR-34a-3p
- hsa-miR-361-3p
- hsa-miR-369-3p
- hsa-miR-374a-3p
- hsa-miR-381-3p
- hsa-miR-409-3p
- hsa-miR-4263
- hsa-miR-4303
- hsa-miR-4314
- hsa-miR-493-3p
- hsa-miR-498-5p
- hsa-miR-532-3p
- hsa-miR-539-5p
- hsa-miR-541-3p
- hsa-miR-543
- hsa-miR-548a-3p
- hsa-miR-548c-3p
- hsa-miR-548e-3p
- hsa-miR-548f-3p
- hsa-miR-548v
- hsa-miR-551b-3p
- hsa-miR-556-3p
- hsa-miR-561-3p
- hsa-miR-564
- hsa-miR-570-3p
- hsa-miR-582-3p
- hsa-miR-586
- hsa-miR-590-3p
- hsa-miR-591
- hsa-miR-607
- hsa-miR-624-3p
- hsa-miR-630
- hsa-miR-635
- hsa-miR-643
- hsa-miR-744-3p
- hsa-miR-889-3p
- hsa-miR-890
- hsa-miR-921
- hsa-miR-922

microRNA set: TMED7
